Organism: Homo sapiens
Source: ChEA3 tissue library, pancreas
Content: genes co-expressed with the factor in samples of this tissue

Co-expressed genes (300):
HIPK3, PPM1A, CEP120, SHOC2, APPL1, EPS15, PLCL2, MAN1A2, CNOT6L, TBCEL, ANKRD13C, ACAP2, RABEP1, AFTPH, ZNF510, PLEKHF2, TMEM170B, ZNF25, RC3H2, NCOA4, THAP5, EIF4E3, CDC42SE2, SETX, DPP8,
PPP4R3B, SENP6, PARP8, KDM7A, SECISBP2L, RNF13, AKT3, ATF2, FBXL3, SAMD3, TRIM23, RAB8B, SNRK, ZRANB1, NSFP1, AGGF1, MIER1, KLHL8, SETD3, RNF11, DENND4C, USP47, GNA13, VCPIP1, PCGF5,
PTEN, ZNF654, FBXL5, LIN54, FAM114A2, ARL15, TRAPPC8, RASSF5, SGMS1, BRAP, TASOR, ATP7A, RNF6, SMARCA5, ZZZ3, USP12, SPOPL, NEK1, METTL14, WDR47, EIF4B, ZNF24, RAB30, FAM13B, FBXW7,
CRNKL1, ZBTB6, BICRAL, GRK3, PRKAR1A, FBXL4, TENT5C, STAT4, HECA, ATE1, DMXL1, STAG1, UBR1, RMND5A, MFSD1, ERCC6L2, VPS54, SOS2, WDR7, MSANTD4, RSBN1, OSBPL8, MAPRE2, C9orf72, LRBA,
SNX2, SRBD1, PRKCH, POLK, ZCCHC2, PCMTD1, MAP3K2, EFL1, NEK4, PPP1CB, ZNF81, VAV3, KAT2B, EPC2, DOCK10, FBXO7, PJA2, SOCS4, SLU7, FAM169A, MINDY3, RASGRP1, OR2C3, GOLM2, DYRK1A,
GABPA, CYLD, DDX6, GNG2, HCFC2, CDC40, DCK, SMU1, FGFR1OP2, PGGT1B, C21orf91, USP25, SMAP2, RNF20, FYTTD1, ZNF252P, NSUN3, CSNK1G3, RAPGEF6, RAB3GAP1, ARHGEF3, UBR2, CREB1, ZHX1, CSDE1,
ACBD3, GUCY1B1, DNAJC3, ARB2A, ZNF484, MCPH1, UHMK1, NR3C1, JAZF1, RGS22, PRKACB, DNAJC6, USP15, RNF14, MPP7, DENND6A, ARHGEF12, ZFAND4, ECPAS, BLTP3B, CYFIP2, SEC62, LIN7C, DNAJB14, SLC25A46,
RAB39B, PRKD3, UBE2Q2, PIK3C3, HELQ, MARCHF8, MYCBP2, ZBTB14, SNX18, SAMTOR, TTBK2, ZBTB41, DENND1B, GNAQ, COG2, CD86, RELL1, RBM23, IPMK, CDYL, IFIT5, SFMBT2, KLF12, ZNF175, TSNAX,
OMA1, KCTD20, EXOC8, RANBP6, H2BC4, HERC1, PTPN4, TTC33, MBNL1, ZNF227, ABI1, WAPL, MTMR10, STAM2, ELF1, PIK3CA, NR3C2, AC013264.1, SNX13, KDM4C, CCSER2, KBTBD8, MAP2K4, UFL1, RAB22A,
SLC8A3, UBE3A, SUCO, ZNF800, GTF2A1, PKIA, NUDT3, GUCY1A1, COMMD3-BMI1, BCL2, ZNF559, MYCT1, KLHL2, CDC14A, CEP85L, FOXN2, CNST, RAB33B, FHIP2A, ZNF197, ZNF658B, MRFAP1L1, SPTY2D1, AP4E1, ATP8A1,
KLHDC10, LYSMD3, AGTPBP1, URI1, SSX2IP, ZNF350, ZNF106, UBQLN1, MRPS31P4, MYO5A, SPAST, CLCN3, PRPF18, RRAGD, LRRC37A16P, ZNF542P, RCAN3, ATL1, BAG5, CYRIA, LDB2, PUM2, VIRMA, RHBDD1, PPP1R21,
DYNC1I1, SDE2, CAPZA2, TMCC2, HIPK1, OBI1, JAK2, SETDB2, RP11-113D6.10, MSL2, HEATR5B, MBD2, MKRN1, FNIP1, SLC8A1, USP34, ZNF845, MCM9, TBC1D23, CALM1, SFMBT1, ARPP19, ZMAT2, KIFAP3, PIKFYVE

Transcription factor: ZNF148 (zinc finger protein 148)
